microRNA set: Fam110b
Species: Mus musculus
Database: miEAA, miRTarBase mature

microRNAs (1):
mmu-miR-297a-5p
